Organism: Homo sapiens
Source: Harmonizome dataset COSMIC Cell Line Gene Mutation Profiles
Set type: cell line
Association: gene-cell line associations by mutation of gene in cell line
Measurement: gene mutation by data aggregation

Genes (361):
A2M, AACS, ABCA12, ABCA6, ABCG4, ADAD2, ADAM22, ADHFE1, ADORA2A-AS1, ADRA1A, AFF3, AGL, ALPK2, ANAPC2, ANKRD17, AOX1, APOBEC3G, ARFGEF3, ARHGAP33, ARHGAP40, ARHGEF16, ASIC4, ASTN2, AVIL, B3GNT4,
BOC, BRCA2, BRINP2, BTG4, CACNA1E, CASZ1, CATSPERT, CCDC158, CCDC167, CCDC88C, CCT8, CD27, CDH11, CDH9, CGRRF1, CHI3L2, CHMP1A, CHSY1, CLPTM1L, CNN1, CNOT1, CNPY4, CNTF, CNTN5, CNTNAP4,
COPS8, CPEB4, CSF3R, CSMD1, CSPG4, CTSC, CTSG, CYP27A1, CYP4Z1, DAAM1, DACT1, DCHS1, DDI1, DDX12P, DHX16, DIPK1C, DMD, DMXL2, DNAH10, DNAH2, DNAH8, DNAJC10, DNM2, DNMT3B, DOCK4,
DOP1A, DSCAM, DYNC1H1, EFNA3, ENKUR, ENO3, EPHX2, EPPK1, ERBB2, EXOSC3, EXPH5, FAAH, FAM184A, FAM227A, FAM47A, FANCA, FARP2, FASN, FBXO10, FHDC1, FKBP10, FLG, FMO6P, FOLH1B, FOLR1,
FOXB2, FOXM1, FRAS1, FREM2, FUT3, FZD10, GANC, GATA4, GEN1, GGN, GGT2P, GLB1, GPR39, GPRC5D, GRN, GTF2H1, H2BC6, HACE1, HAVCR2, HEMK1, HERC2, HGSNAT, HIF1A, HIPK3, HOOK2,
HRNR, HS3ST1, HTR7, HYDIN, ICAM2, IGSF9, ILKAP, ITGA1, ITGA7, ITGB2, ITGB4, ITM2A, ITPKC, JAKMIP1, KANK1, KANK2, KCTD19, KDM1A, KIAA1671, KIAA1755, KLHL20, KPNA7, KRT6C, KRTAP27-1, L3MBTL2,
LBP, LGALS12, LIN54, LIN9, LMNB2, LONRF1, LRIT1, LRP2, LRP2BP, LRRC4, MACF1, MAGEA12, MAP3K21, MAP3K6, MCAM, MED15, MED24, METTL2B, MKNK2, MLH1, MMP8, MROH7, MRPL30, MTHFR, MTR,
MUC16, MUC21, MUC3A, MUC3B, MUC4, MUC5AC, MUC5B, MYH8, MYLK, MYO10, MYO18A, MYO1F, MYOM1, MYRIP, NCAPD2, NDUFA9, NHLH1, NKTR, NLRP2, NPEPL1, NRG3, NSD1, OR10X1, OR1A2, OR2G6,
OR4N4, OR51S1, OR5AP2, ORC2, OTOG, OTOP1, OTOP3, PALMD, PBLD, PCDHB11, PCDHB12, PCDHGA4, PCMTD1, PCNX2, PDE5A, PDGFD, PDGFRL, PDK2, PHC1, PIKFYVE, PIWIL3, PKDREJ, PLBD1, PLCB1, PLD2,
PLEKHG3, PLEKHH1, PLOD1, PLPPR4, PLXND1, POLD1, POLRMT, POM121C, POP1, POT1, PPIA, PRAMEF11, PRDM1, PREPL, PRLR, PRMT8, PRRG2, PSG11, PTPN12, PTPRC, PTTG1IP, PXDN, R3HDM2, RAG1, RAPGEF3,
RAVER2, RBKS, REXO4, RGPD4, RGS12, RHBDF1, RHPN2, RNASE3, RNF145, ROCK1, RRM2, SALL1, SBF1, SBNO1, SCN11A, SCNN1B, SDHA, SDK1, SEC31B, SECTM1, SELENOI, SEMA3A, SHANK3, SIRPB1, SLC26A7,
SLC27A3, SLC37A1, SLC38A6, SLC4A7, SLC52A3, SLIT2, SLIT3, SMG1, SMG9, SMPD1, SNX19, SP140L, SPEG, SPTBN2, SQSTM1, STAB1, STEAP1B, STK11IP, SYNCRIP, SYNE1, SYNE3, SYTL4, TAF1C, TAOK2, TAOK3,
TBC1D31, TCF7L1, TCHHL1, TDRD7, THBS1, TMC2, TMC4, TMEM130, TMEM239, TMEM59, TMIE, TNC, TNFSF10, TNN, TOR1A, TOR1AIP2, TP53, TP53BP1, TP53BP2, TRAK2, TRANK1, TRHDE, TRIAP1, TRPV3, TRPV5,
TTN, TUBB7P, UNC5B, USP24, USP25, USP40, VCAN, VEGFB, VEGFC, VPS39, VPS50, VRK3, VWA3B, WDR62, WFS1, WRNIP1, WWP1, ZBTB38, ZBTB40, ZC3H12A, ZFP37, ZFP69B, ZNF106, ZNF132, ZNF217,
ZNF398, ZNF415, ZNF467, ZNF546, ZNF596, ZNF687, ZNF69, ZNF730, ZSCAN29, ZSCAN5B, ZSWIM2

Gene set: ES8
